Organism: Caenorhabditis elegans
Source: Alliance of Genome Resources disease annotations
Evidence codes: IEA electronic annotation

Associated genes (1):
- F25B5.3 (5'-nucleotidase;Putative cytosolic 5'-nucleotidase 3;Transposase): implicated via orthology, IEA based on NT5C3A (Hsa)

Disease: congenital nonspherocytic hemolytic anemia 8
A congenital nonspherocytic hemolytic anemia that has material basis in homozygous or compound heterozygous mutation in the UMPH1 gene (NT5C3A) on chromosome 7p14.
Identifier: DOID:0051007
Synonyms: CNSHA8; hemolytic anemia due to P5N deficiency; HEMOLYTIC ANEMIA DUE TO PYRIMIDINE 5' NUCLEOTIDASE DEFICIENCY; Hemolytic Anemia due to Pyrimidine 5-Prime Nucleotidase Deficiency; Hemolytic Anemia due to UMPH1 Deficiency; Hemolytic Anemia due to Uridine 5-Prime Monophosphate Hydrolase Deficiency
Parent terms: is a autosomal recessive disease; is a congenital nonspherocytic hemolytic anemia
